Organism: Danio rerio
Source: Gene Ontology annotations
Aspect: molecular function
Evidence codes: IDA direct assay; IEA electronic annotation; ISS sequence or structural similarity

Genes annotated directly (3):
- ttr (transthyretin (prealbumin, amyloidosis type I)): enables, IEA
- thrb: enables, ISS
- slc16a2 (solute carrier family 16 member 2): enables, IDA PMID:21952246

GO term: thyroid hormone binding
Binding to thyroxine (T4) or triiodothyronine (T3), tyrosine-based hormones produced by the thyroid gland.
Identifier: GO:0070324
Parent terms: is a hormone binding
